increased renin activity
Mus musculus (genes given as human orthologs), Harmonizome dataset MPO Gene-Phenotype Associations

greater than the normal ability of this enzyme to cleave angiotensionogen and create angiotensin I (Mammalian Phenotype Ontology, MP_0005582)

Link: http://www.informatics.jax.org/searches/Phat.cgi?id=MP:0005582
Set type: phenotype
Association: gene-phenotype associations from phenotyping studies of knockout mice
Measurement: association by various assays depending on phenotype

Genes (13):
ACE, AGTR1, CYP11B1, DRD3, NOS2, NR3C1, NR3C2, PTGER1, SLC12A1, SLC5A2, VAV2, VAV3, VDR
